Organism: Mus musculus
Source: Gene Ontology annotations
Aspect: molecular function
Evidence codes: IEA electronic annotation; ISO sequence orthology

Genes annotated directly (2):
- Avp (arginine vasopressin): enables, IEA
- Oxt (oxytocin): enables, IEA; ISO

GO term: neurohypophyseal hormone activity
The action characteristic of a neurohypophyseal hormone, any of a family of structurally and functionally related nonapeptides that are synthesized as part of a larger precursor molecule comprising a signal peptide, the nonapeptide hormone, and a neurophysin.
Identifier: GO:0005185
Synonyms: neurohypophysial hormone activity
Parent terms: is a neuropeptide hormone activity
